# Otud4

Organism: Mus musculus
Source: miEAA, miRTarBase mature

microRNAs (5):
mmu-miR-17-5p, mmu-miR-340-5p, mmu-miR-34b-5p, mmu-miR-297a-5p, mmu-miR-181a-5p
